microRNA set: store-operated calcium entry
Species: Homo sapiens
Database: miEAA, miRPathDB GO Biological process mature

microRNAs (3):
- hsa-miR-4509
- hsa-miR-4799-5p
- hsa-miR-1231
